Transcription factor: HLF (HLF transcription factor, PAR bZIP family member)
Species: Homo sapiens
Database: ChEA3, Enrichr query co-occurrence library
Content: the 300 genes that most often appear with the factor in gene lists submitted for enrichment analysis

Co-occurring genes (298):
EGR1, BHLHE40, FOS, ZBTB16, CXCL10, DLEC1, PTP4A3, GC, DUSP12, KLF9, SERPINB8, MRTFA, LRIG1, EPAS1, TEF, RORA, FMO4, NR4A1, CCN2, IGFBP5, PER3, NCOA3, LPAR1, PLPP3, KIT,
ALDH1A1, TNS1, ID4, TXNIP, MGLL, AURKB, NR1D1, NFIA, KLF4, DUSP6, POLR2D, ITPR1, NTRK2, RCAN2, DDR2, CACNA1A, PGAP3, CXCL12, TIMP3, PXDN, PIK3R1, TINAGL1, NR1D2, CCND2, CAMK2N1,
CLU, MEF2C, PDK4, PCDHB16, PPARGC1A, LIFR, CDKN1A, JUN, FGFR1, TGFBR3, RGS2, FAM107A, PDZD2, CA2, ENPP2, PRNP, KLF15, NR4A2, ANK1, NR3C2, MAF, MLF2, NFIB, HOOK1, SYNE1,
MAFB, SGK1, DPYSL2, EGR2, NDRG2, VSIG2, PLPPR3, USP2, HOOK2, LPL, ID2, PBX1, ABCA1, CHD6, EGR3, PER2, THRB, SLC4A4, SOCS2, TSC22D3, CAVIN2, ATF3, CXXC1, FOSB, DDIT4,
CCND1, IGF1, PDPK1, SPARCL1, GPX3, GUCY1A1, AKR1B1, GLUL, EPHA4, PLCB1, BHLHE41, GHR, APOE, DCLK1, BCL6, ITM2C, ATP1B1, SORBS2, TSPAN7, SORBS1, EDNRB, PMEPA1, THBS1, FOXO1, LOXL2,
CFH, MEIS1, MATN2, ID1, FANCA, SLIT2, SELENOP, MME, COLEC11, SORL1, AHNAK, SERPINE2, NRN1, SYNM, FGFR2, SOX9, CRIM1, JUNB, PPARG, ETV1, ETV5, GAS7, IGFBP4, MEIS2, CHEK2,
SGK3, MAMDC2, NDRG1, HHAT, ATP1A2, AKAP12, FADS1, CADPS2, CX3CL1, PDE7B, PRKCB, NFIL3, FBXO32, BTG2, EPHX1, NPAS2, HECA, CEBPA, ABLIM1, ADAMTS1, AFF3, KCNMA1, VEGFA, PPP1R3C, ZFP36,
GNPDA1, DGAT2, GFRA1, SLC40A1, AQP1, TPPP, MN1, SOX5, EMP1, PDE2A, IGFBP3, NREP, NFIX, SLC7A2, GJA1, FOSL2, SFRP1, NCALD, LGALSL, FBN1, NR4A3, DKK3, COL1A1, EGLN3, PCDH7,
ALCAM, PKN1, PAEP, HOPX, NPRL3, MYC, SMARCA2, ARID5B, CCN1, CSTB, KLF10, RORC, DIO2, TGFBI, CD36, CITED2, GADD45B, TSPAN2, PDZRN3, PTPRD, MYLK, NR3C1, ATP2B4, RNF150, NCAM1,
CEBPD, SATB1, PLXNA2, RGS4, GATA3, ERRFI1, PLK2, RUNX1T1, FBLN5, FGF1, DHRS3, IRS1, COBL, CRY2, PPP1R16B, DUSP4, KLF6, DPP4, OSER1, BCL11A, FN1, NUAK1, CD74, SPRY1, GSN,
G0S2, SLC1A2, HEY1, PTN, EBF1, CYFIP2, ENC1, ABI3BP, PLCB4, RELN, NAV2, ANK3, EPHX2, FKBP5, C3, SYT1, VSNL1, OGN, CTDSP2, TGM2, EFEMP1, KALRN, DCN, FAT4, IRS2,
CHRDL1, CDO1, LIMCH1, CADM1, MMD, LMO2, RASGRP1, RHOB, VCAN, GATM, ADCY1, IL33, S1PR1, ID3, SLIT1, ZBTB20, ENPP5, IGFBP6, IQGAP2, NPNT, PARM1, PEG3, CNTN1
